GO term: glomerular filtration
Species: Xenopus tropicalis
Database: Gene Ontology annotations
Description: The process in which plasma is filtered through the glomerular membrane which consists of capillary endothelial cells, the basement membrane, and epithelial cells. The glomerular filtrate is the same as plasma except it has no significant amount of protein.
Identifier: GO:0003094
Parent terms: is a renal filtration
Aspect: biological process
Evidence codes: IEA electronic annotation

Genes annotated directly (1):
- tbc1d8b (TBC1 domain family member 8B): acts upstream of or within, IEA
